Organism: Homo sapiens
Source: LncTarD

Positively regulated targets (1):
- AR (androgen receptor): Prostate cancer, cell proliferation(+); PMID 30776192

Regulator (lncRNA or gene): HORAS5 (long independently transcribed non-coding RNA 161)
